# CEBPE (human)

Organism: Homo sapiens
Source: Enrichr library TRANSFAC and JASPAR PWMs
Set type: genes with a predicted binding motif of a transcription factor near the promoter
Resource: http://jaspar.genereg.net/html/DOWNLOAD/

Genes (126):
ABCB7, ACAP3, ACO1, ACTL8, ADAM28, AGER, AGK, ANAPC13, ASNS, ATP5IF1, ATXN7L2, BARD1, C11orf42, C2orf76, C6orf136, CAMK2G, CBX4, CDC7, CHD8, CISD1, CLGN, CLTCL1, COTL1, COX20, CRLF1,
CXADR, DBI, DMAP1, DPYSL2, DRAM1, EBF2, EBPL, EEF1AKMT1, EIF5B, ERAP1, ERI1, ESCO1, FANCI, FMO4, FNBP4, FOXF2, FZD5, GFI1, GFOD1, GMEB2, GPATCH11, GPX4, GRM5, H2AC13, HEATR5B,
HMMR, HNRNPA1L2, HPN, HSD17B11, IFRD2, IPMK, LEP, LRRC32, MAGEF1, MAP1LC3B, MIER2, MMP8, MPG, NDRG1, NDUFA12, NFIL3, NUDCD2, OPRM1, OR2S2, OSER1, OTUB2, PDLIM7, PLA2G6, POLH, PPARD,
PUSL1, RABEPK, RALGAPA1, RCBTB2, RFX2, RGL3, RGS18, RNF149, RPL13, RRBP1, SENP7, SESTD1, SFT2D1, SGPP1, SIRPA, SLC34A2, SLC41A3, SMAD6, SNRPN, SPATS1, SPOCK2, SPR, SSH3, STX3, SUGP2,
SUPT7L, TAFA5, TAMALIN, TATDN1, TDP2, TDRD10, TIGD2, TLCD4, TLCD4-RWDD3, TMEM255A, TMEM268, TMEM33, TMEM9, TMEM91, TUBB, UAP1L1, UCMA, VGF, VPS29, VSNL1, WDR7, ZBTB25, ZBTB44, ZNF208, ZNF7,
ZWILCH
